Organism: Homo sapiens
Source: Enrichr library PFOCR Pathways 2023
Set type: genes read from a pathway figure of a published paper
Resource: https://pfocr.wikipathways.org/

Genes (15):
- WNT2 (Wnt family member 2)
- TRAF2 (TNF receptor associated factor 2)
- BDNF (brain derived neurotrophic factor)
- MAG (myelin associated glycoprotein)
- SMO (smoothened, frizzled class receptor)
- TBCB (tubulin folding cofactor B)
- NTRK2 (neurotrophic receptor tyrosine kinase 2)
- FZD1 (frizzled class receptor 1)
- SHH (sonic hedgehog signaling molecule)
- MADD (MAP kinase activating death domain)
- RHOA (ras homolog family member A)
- GLIS2 (GLIS family zinc finger 2)
- LINGO1 (leucine rich repeat and Ig domain containing 1)
- FADD (Fas associated via death domain)
- NGF (nerve growth factor)

Gene list: PMC3541279 F5
Study: PMC3541279
